Organism: Homo sapiens
Source: Enrichr library Rare Diseases AutoRIF ARCHS4 Predictions
Set type: genes associated with a disease
Resource: https://amp.pharm.mssm.edu/geneshot/

Genes (200):
ABCD1, ABHD12, ABR, ACP5, AMDHD2, ANAPC2, ANXA11, AP1B1, AP3D1, AP5Z1, APH1A, ARAP1, ARFGAP1, ARHGEF11, ARHGEF2, ATP13A1, ATXN2L, ATXN7L3, BAG6, BCL3, C1QC, CABLES1, CAPG, CAPZB, CCR5,
CD14, CD68, CD81, CDC37, CDK2, CEBPB, CHMP4B, CLASRP, CLCN7, CLPTM1, CMTR1, CRTAP, CSK, CSNK1G2, CTSA, CTSB, CTSD, CTSL, CTSZ, CYP27A1, CYTH1, DCAF15, DCT, DHX38, DNM2,
DPP7, ECM1, EFHD2, EHD1, ELL, EMILIN2, EML3, FAM53B, FBRS, FCGRT, FLII, FTH1, FURIN, GAA, GAK, GANAB, GATAD2A, GNAI2, GPAT4, GPNMB, GPR137B, GRB2, GRINA, GRN, HLA-A,
HMG20B, ICAM1, IFNGR2, IGSF8, IKBKG, IL10RA, ISY1-RAB43, ITPKB, KCNAB2, KLF16, LAMP1, LHFPL2, LILRB2, LMF2, MAFG, MAN2B1, MAP3K11, MAPKAPK2, MED15, MGAT1, MINK1, MLANA, MMP17, MOGS, MSC,
MYO9B, NAGLU, NFKB1, NFKB2, NINJ1, NOP9, NUCB1, OGFR, OS9, OSCAR, OSGIN1, P4HB, PACSIN2, PFKFB3, PHRF1, PI4K2A, PIK3R5, PILRA, PIM3, PKN1, PLEKHM2, PLEKHO2, PLOD3, PMEL, PNPLA6,
PPARD, PPM1M, PPP1R18, PPP1R9B, PPP6R1, PRKCD, PSAP, PTPN1, RAB35, RAB5C, RAB7A, RAB7B, RAPGEF1, RELB, REXO1, RNH1, RPS6KA4, RUSF1, SART1, SBF1, SBNO2, SDF4, SEC61A1, SEPTIN9, SH3BP1,
SIGLEC1, SIRPA, SKIC2, SLC15A3, SLC39A7, SLC45A2, SLC7A7, SMG5, SNX9, SPHK1, ST3GAL4, STAT6, STK40, SUN2, SUPT6H, SZRD1, TCIRG1, TEKTIP1, TFE3, TGFB1, TICAM1, TMBIM1, TMEM127, TMEM259, TMEM63B,
TNFRSF14, TNFRSF1B, TNIP1, TOM1, TPCN1, TPD52L2, TPP1, TRAF1, TRIM25, TRIP10, TSPAN4, TTYH3, TYR, UAP1L1, UNC93B1, UPF1, USF2, USP19, VAC14, VASP, VAT1, WDR1, WDR81, XAB2, ZDHHC5

Gene list: Tietze syndrome
